MERTK (MER proto-oncogene, tyrosine kinase)
Homo sapiens, KEA3, PhosphoSitePlus 2021 library

Content: substrates from PhosphoSitePlus

Substrates (6):
- AKT1 (AKT serine/threonine kinase 1)
- MERTK (MER proto-oncogene, tyrosine kinase)
- MLKL (mixed lineage kinase domain like pseudokinase)
- STAT3 (signal transducer and activator of transcription 3)
- STAT5A (signal transducer and activator of transcription 5A)
- STAT5B (signal transducer and activator of transcription 5B)
